Organism: Homo sapiens
Source: Gene Ontology annotations
Aspect: biological process
Evidence codes: IEA electronic annotation

Genes annotated directly (2):
- CNRIP1 (cannabinoid receptor interacting protein 1): involved in, IEA
- FAAH (fatty acid amide hydrolase): involved in, IEA

GO term: regulation of trans-synaptic signaling by endocannabinoid, modulating synaptic transmission
Any process that modulates the frequency, rate or extent of trans-synaptic signaling by endocannabinoid, modulating synaptic transmission.
Identifier: GO:0150036
Parent terms: is a modulation of chemical synaptic transmission
Regulates: regulates trans-synaptic signaling by endocannabinoid, modulating synaptic transmission
